Organism: Gallus gallus
Source: Gene Ontology annotations
Aspect: biological process
Evidence codes: IBA biological aspect of ancestor; IEA electronic annotation; ISS sequence or structural similarity

Genes annotated directly (3):
- CHRNA4 (cholinergic receptor nicotinic alpha 4 subunit): involved in, IBA; IEA; ISS
- CHRNA7 (cholinergic receptor nicotinic alpha 7 subunit): involved in, ISS; IBA
- CHRNB2 (cholinergic receptor nicotinic beta 2 subunit): involved in, ISS; IBA; IEA

Genes annotated directly: involved in, IBA (15):
CHRNA5, CHRNA3, CHRNA1, CHRNA6, SLC5A7, A0A8V0YJG8, CHRNA2, CHRNB3, RAPSN, CHRNA9, CHRNG, CHRNB4, CHRND, CHRNA10, RIC3

GO term: synaptic transmission, cholinergic
The vesicular release of acetylcholine from a presynapse, across a chemical synapse, the subsequent activation of dopamine receptors at the postsynapse of a target cell (neuron, muscle, or secretory cell) and the effects of this activation on the postsynaptic membrane potential and ionic composition of the postsynaptic cytosol. This process encompasses both spontaneous and evoked release of neurotransmitter and all parts of synaptic vesicle exocytosis. Evoked transmission starts with the arrival of an action potential at the presynapse.
Identifier: GO:0007271
Synonyms: cholinergic synaptic transmission
Parent terms: is a chemical synaptic transmission
